Epithelial cell, Tongue, Oral squamous cell carcinoma
Homo sapiens, CellMarker 2.0

Cell Ontology: CL:0000066
Papers: A Wnt-mediated phenotype switch along the epithelial-mesenchymal axis defines resistance and invasion downstream of ionising radiation in oral squamous cell carcinoma. British journal of cancer 2021 (PMID 33785878)
Tissue: Tongue
Condition: Oral squamous cell carcinoma

Marker genes (5):
- CDH1 (cadherin 1): reported as ECAD; experiment (PMID 33785878)
- SNAI1 (snail family transcriptional repressor 1): reported as SNAIL; experiment (PMID 33785878)
- SNAI2 (snail family transcriptional repressor 2): reported as SLUG; experiment (PMID 33785878)
- TWIST1 (twist family bHLH transcription factor 1): reported as TWIST; experiment (PMID 33785878)
- ZEB1 (zinc finger E-box binding homeobox 1): experiment (PMID 33785878)
